Organism: Homo sapiens
Source: Harmonizome dataset HMDB Metabolites of Enzymes
Set type: metabolite
Association: protein-metabolite associations by manual literature curation
Measurement: association by literature curation

Genes (10):
GGT6, GAD2, GGT7, SLC6A6, GLRA1, GGT5, BAAT, GAD1, GGT1, CSAD

Set: Taurine
An amino sulfonic acid that is the 2-amino derivative of ethanesulfonic acid. It is a naturally occurring amino acid derived from methionine and cysteine metabolism. (Chemical Entities of Biological Interest Ontology, CHEBI_15891)
Link: http://www.hmdb.ca/metabolites/HMDB00251
